Organism: Rattus norvegicus
Source: Rat Genome Database disease ontology annotations
Evidence codes: ISO sequence orthology

Genes annotated directly (1):
- Nrip1 (nuclear receptor interacting protein 1): ISO from OMIM; ISO from ClinVar PMID:25741868

Disease: congenital anomalies of the kidney and urinary tract 3
A congenital anomalies of the kidney and urinary tract that has material basis in heterozygous mutation in the NRIP1 gene on chromosome 21q11-q21.
Identifier: DOID:0051078
Synonyms: CAKUT3; congenital anomalies of kidney and urinary tract 3; NRIP1-related condition
Parent terms: is a congenital anomalies of the kidney and urinary tract
